Gene set: CCF-STTG1
Species: Homo sapiens
Database: Enrichr library DepMap CRISPR GeneDependency CellLines 2023
Set type: genes whose CRISPR knockout reduces the fitness of a cancer cell line
Resource: https://depmap.org/

Genes (296):
AGAP9, AMBRA1, AMY2A, ARF6, ARHGAP11A, ARID2, ARID4B, ASPM, ATP23, ATP5ME, ATP5MG, ATP5PO, ATXN10, BAP1, BCL10, BIRC6, BLTP2, BMPR1A, BRAT1, C19orf25, C1orf122, C3orf38, C9orf78, CACNB3, CALML6,
CCDC12, CCDC137, CCDC43, CCND3, CCNF, CD276, CD2BP2, CDC25B, CDK6, CENPX, CEP131, CHTF18, CIAO2A, CIT, CNOT11, CNOT7, COA3, COA5, COA6, COA7, COIL, COQ5, COQ7, COX10, COX11,
COX19, COX4I1, COX5B, COX6B1, COX6C, COXFA4, CPAMD8, CPM, CRYGD, CSH2, CTAGE9, CTDNEP1, CUL2, CXCL1, CYC1, DBF4B, DDN, DDX31, DMRTA2, DMRTB1, DNAJB12, DNAJB6, DSTN, DUSP3, DUXA,
E2F7, EAF1, EHMT2, EIF3K, EIF3L, EIF4E2, ELMO2, EPOP, ESCO2, FAAP20, FAM229A, FAM50A, FBLIM1, FBXO7, FERMT2, FOSL1, FOXF1, FOXK1, FRG2C, GFM1, GLRX5, GMNN, GOLGA6L6, GPAT2, GPATCH1,
GPI, GPX8, H1-2, H2AC7, H2AC8, H2BC3, HAPLN2, HAPSTR1, HEATR3, HECTD1, HEXIM1, HIGD2A, HMGN1, HNRNPA1L2, HSD3B1, INHBE, INTS10, INTS13, INTS14, ISCA1, ITGAV, ITGB1, JAZF1, KIAA2013, KIF14,
KIF18B, KIF2C, KIFBP, KPNA2, KRABD5, KRT33A, KRTAP10-9, KRTAP5-1, LCE3A, LENG1, LGALS9B, LIAS, LLPH, LRRC37A2, MALL, MANF, MAP1LC3B, MARCHF5, MCMBP, MDM2, MED7, MPRIP, MRPL12, MRPL20, MRPL24,
MRPL28, MRPL48, MRPL50, MRPS15, MRPS18B, MRPS2, MRPS25, MRPS26, MRPS27, MRPS35, MRPS6, MSL1, MTIF2, MZT2A, NAA38, NAF1, NCDN, NCKAP1, NDE1, NDUFA1, NDUFA10, NDUFA13, NDUFA2, NDUFA3, NDUFA5,
NDUFA6, NDUFA8, NDUFAF4, NDUFAF6, NDUFAF7, NDUFB2, NDUFB4, NDUFB5, NDUFB6, NDUFB8, NDUFS1, NDUFS2, NDUFS3, NDUFV1, NDUFV2, NFE2L3, NISCH, NUDT16L1, OR1D5, OR1E2, OR4C46, OR6C6, OR7G2, OTUD5, PAK2,
PCNP, PCNX3, PDCD6, PDCL3, PDGFRB, PDSS1, PFDN4, PLEKHM1, PLEKHN1, POM121, POT1, PPME1, PRAMEF18, PRAMEF20, PRCC, PRDM10, PRUNE1, PSTK, PTK2, PTTG1, PYURF, QRSL1, RAC3, RANBP1, RELA,
RGPD4, RPL41, RPRD1B, RRP36, RSAD1, RSPH9, SALL1, SAP130, SCNM1, SCO1, SCRN2, SEPSECS, SHC1, SHLD2, SLC25A38, SLC25A5, SLC39A10, SLMAP, SMARCA4, SMIM7, SMS, SOWAHC, SPAG5, SPCS1, SPECC1L,
SRSF4, ST3GAL1, STARD7, STN1, TACC3, TADA2A, TAF1D, TBC1D28, TBX3, TCERG1, TDG, TEFM, TEN1, TEPSIN, TLN1, TRIM43, TRIO, TSEN34, TSPYL5, TUFM, TXNRD1, UBA5, UBALD1, UBE2A, UBE2V1,
UBR5, UFC1, UFM1, UQCC1, UQCR10, UQCR11, UQCRB, UQCRQ, USH1G, VCF2, VCL, VOPP1, WAC, WARS2, XTBD1, XYLT2, ZC3H7A, ZEB2, ZFX, ZNF468, ZNF730
